Gene-disease associations from all sources, text mining included, DisGeNET
Organism: Homo sapiens

Stage I Cutaneous Melanoma AJCC v6: BRAF, TYR, AMBRA1, MIR191
Stage I Esophageal Squamous Cell Carcinoma: CADM1
Stage I Esophageal Squamous Cell Carcinoma AJCC v7: CADM1
Stage I Gallbladder Carcinoma: TP53
Stage I Ovarian Cancer AJCC v6 and v7: PCNA
Stage I Ovarian Cancer AJCC v8: PCNA
Stage I Pancreatic Cancer AJCC v6 and v7: KRT19
Stage I Pleural Malignant Mesothelioma AJCC v7: HAPLN1
Stage I Prostate Cancer AJCC v7: KLK3
Stage I Prostate Cancer AJCC v8: KLK3
Stage I Prostate Carcinoma: KLK3
Stage I Rectal Cancer AJCC v6 and v7: CDKN2A, CTNNB1, KRAS, H3P10
Stage I Rectal Cancer AJCC v8: CDKN2A, CTNNB1, KRAS, H3P10
Stage I Thymoma AJCC v8: GAPDH, DAP3, VNN2, MTA1
Stage I Uterine Corpus Cancer AJCC v6: POLE, TP53
Stage IA Breast Cancer AJCC v7: ERBB2, PALB2
Stage IA Lung Cancer AJCC v7: UCK2, SMUG1
Stage IA1 Cervical Cancer: PDXP
Stage IB Cervical Cancer AJCC v6 and v7: CD44, TP53
Stage IB Lung Adenocarcinoma AJCC v7: EGFR, KRAS
Stage IB Lung Cancer AJCC v7: MMP10, MMP12
Stage IB Lung Cancer AJCC v8: MMP10, MMP12
Stage IB Lung Squamous Cell Carcinoma AJCC v7: PDPN
Stage IB Non-Small Cell Lung Carcinoma AJCC v7: MET
Stage IB Uterine Corpus Cancer AJCC v7: VEGFA
Stage IB1 Cervical Cancer: CASZ1
Stage IB1 Cervical Cancer AJCC v8: CASZ1
Stage II Cutaneous Melanoma AJCC v6 and v7: TYR, BRAF, CXCR4
Stage II Esophageal Squamous Cell Carcinoma: ECE1
Stage II Esophageal Squamous Cell Carcinoma AJCC v7: ECE1
Stage II Nasopharyngeal Carcinoma AJCC v7: CALCR, CALR, SLC6A8
Stage II Ovarian Cancer AJCC v8: MAPK10, ATG9A, MIR29B1, MIR29B2
Stage II Rectal Cancer: MIR21
Stage II Rectal Cancer AJCC v7: MIR21
Stage II Rectal Cancer AJCC v8: MIR21
Stage II Thymoma AJCC v8: GAPDH
Stage II Uterine Corpus Cancer AJCC v6: IL4I1
Stage IIA Esophageal Squamous Cell Carcinoma AJCC v7: FOXM1, STMN1, IFITM3
Stage IIB Cervical Cancer AJCC v6 and v7: EGFR, GSTM1
Stage IIB Cervical Cancer AJCC v8: GSTM1
